Organism: Homo sapiens
Source: Enrichr library ENCODE TF ChIP-seq 2015
Set type: target genes near binding peaks of a transcription factor in ChIP experiments
Resource: http://genome.ucsc.edu/ENCODE/downloads.html

Genes (2623):
MIR4281 KRT10 ATOH1 CNOT7 PIGS NPRL3 FTSJ1 UNC13A NYAP1 CD33 SETD1A WRAP53 TMEM120A DDAH1 TBC1D10B PUSL1 HBEGF CEP44 LOC150776 APOLD1 SPEN-AS1 PADI2 TMEM14C SNORD24 ICAM5
STEAP3 CHCHD5 LINC00526 LOC100130691 UBA1 RNU11 SIGLEC6 SH3KBP1 TECPR1 THAP3 CASC3 SLC25A38 PLAAT4 TMOD3 PPM1M AGT DPH3 MFSD6 ASF1A LOC283050 GALNT16 ARX CYB5R4 RHBDD1 UBE2T
FANCB SYNJ2 ZNF883 GLB1 RTL10 EIF3A MDP1 ZNF804B EIF2B3 GLB1L RPRML PCDHB9 ADIPOR1 CSTF2 DGCR6L MIR4633 ALDOC ATRAID CHEK2 RCSD1 PIERCE1 ABCB7 AASDHPPT OIP5 TRUB1
SLC7A6OS LOC388553 FZD3 MEPCE TRIM5 VCL PEAK3 ARL6IP1 STAM PLPP1 PPHLN1 DERA GPAT4 MARK3 CMPK2 ZNF521 MIR3188 EIF2D STOM DAO KIF20B MAB21L3 IFT70B SLC25A1 SHOX2
PRDM10-DT ZNF582 TBX1 PCGF3 ELAC1 PRRC1 MNX1 IL10RB OR4K5 SLC25A14 GJB1 LINC03040 SNORD43 ENTPD3 PDXK FAM86HP MSL2 FCHO1 FABP5P3 GOSR2 DCAF15 GIMAP4 HDAC9 VPS37A CYP39A1
ADA CTDSPL2 PAICS TP53INP1 EML2 LOC339803 HAX1 MLYCD SARS1 NMT1 RPAIN MAPK8IP1 WIPF2 CAPN11 KLF7 AANAT UBE2B EXOC3-AS1 WASHC2A SAMTOR HIBADH IFI27 THOC2 ELOF1 GBP4
OAS1 AQP10 MFN2 SRD5A2 GCDH PRDX2 PEX10 PHOSPHO2-KLHL23 DUSP29 CREB3L4 HAPLN3 VPS28 CYB5B LOC643770 POM121C RUVBL1 KIAA1217 CFAP69 TAS2R60 ATP10D TREX1 LOC100506844 NR1H2 BNIP3L LAMTOR2
TSG101 PTPN23 HECTD3 SEC22A FAM222B NOTCH1 PPP1R21 NDOR1 TMEM41B NDUFB2 SCO2 CLIC2 KDM1A BAK1 KLK6 OGG1 NEURL2 TMEM222 CDC123 TXNDC12 TOP1 GAREM1 UQCC6 MRPS27 ZNF569
ZWILCH FBXO15 YTHDF2 NCKAP1L STT3B TTF1 DCAF10 CRLF3 SLF1 TGFB1 DPYD BSPRY KLHL22 USP35 TNFRSF1B RWDD1 PABIR2 DCDC1 ZFC3H1 ENTPD5 FBXO4 ITGA10 HAS2-AS1 ALG3 CSTF2T
PON2 NUP214 RPL13AP5 GSG1L STARD3NL LOC401074 TNKS2 PRMT1 PRKCI SSRP1 METAP1 CIT ADAM22 PPA2 SPC25 FASTKD2 DDIT3 MSH3 FAM181B RHBDD3 ZNF585B CDK11B DDX59 DSTN DNAJC27
DNAJB2 COQ3 PUS1 SELL MBTPS1 MED18 GMPPA MRM2 TSR3 STMN3 ASH2L PPP4R3A EZR PLGRKT PNPLA8 SNHG11 WDR20 TSLIG3C GFM2 DYNLRB2 COPA TAF5L DDX55 GLTP PLEC
MYO1B DOLPP1 TTC27 ZNF674 FIGNL1 B3GNT4 PROK1 ZNHIT3 EBPL LOC731275 KICS2 MZT2A TMEM200C DCAF5 POLR3H NDUFB1 LSM14B SAG THAP8 DCLRE1B CNTN5 DCTN4 CFL1P1 ANKRD12 KRT3
OR52B6 MIR1915HG BLOC1S1 RPL39 CD63 XYLB RPS6KB2 MRPL30 NPHP3-AS1 DCANP1 RPL36A AZU1 ORMDL2 UBE2Q2P1 MIR4706 DNAJC13 RAB34 NEMP2 FEN1 MIR300 C3 SEC24A RPL23A GRHPR OSER1
AFMID NAPRT CFAP57 TBX15 PCDH7 PTF1A MIR4638 GBGT1 C1orf21 PTER FABP4 CERS2 PRORSD1P PRELID2 JUNB AMOTL2 SLC35B3 RSF1 VPS13C SYNRG LOC100144597 EIF2B4 FBXO45 TBCD ADGRG6
TRMT1 EPOR ANKRD18DP PCOLCE TNIK SERPINH1 RBM33 TNFRSF13C ERH PEX13 FAM193A JRKL TTC9B LOC387723 GON4L KIF5A GDI2 SNORA57 RBM48 MIR3936 SH2B3 TOR4A UIMC1 ASL MED23
RAB36 MIR495 PDIA2 POLR2J4 CLOCK DAZAP2 CELA2A IBTK KIF13A POLG2 UBE2N KRIT1 ZC3H7B PWWP2A SVOP MCTS2 FAM185A ARL5B CSNK1G2 CAB39L SGK2 SYF2 APC2 LOC728066 OSGIN1
ATXN2L HMGCS1 FBXL13 RAB3GAP2 DDX39B SPRYD4 AQP11 PIGX GALK2 CEBPA GCNT1 THEM4 NTSR2 KCNC2 ATP5PO HSF1 CDC14A NUDT15 BCL9 ARFIP1 MSANTD3 MIR4497 ILF2 OGDH PSMB6
RAD52 ZFP1 TMEM161B RNF139 GNG3 BORCS7-ASMT ZNF778 S100Z FAR2 TMEM203 OLFML3 FAM161A POP4 RNF7 DGKE RBM4B CRYBB1 RAD50 RXFP1 AATF LFNG SDCBP AGPS EIF4EBP1 DONSON
BBS7 MIR4710 HIKESHI FAM86FP ADK ADPRS C1orf116 GCNA HSPA4L NRBF2 RAI1 LOC645431 CDK10 DDI2 PMS2 MAPK11 SDR9C7 TEKTIP1 PRMT7 UBE2L3 DDX24 LOC100288846 NME6 TESMIN ACVR1C
DSP RHOBTB3 LOC440600 LCORL GTF3C5 WDR62 E2F8 ALDH2 FAM156A TSEN2 FBXO30 ALDH6A1 ZNF467 TCEA1 THBS1 GLS2 ZNF675 LOC730668 KCNH6 TRMT61B TAF10 ATG4A PITHD1 STX10 NDUFAB1
ADAM5 ACSF3 PROSER3 RHAG ARID4A OSBPL6 MCMBP GNB3 SRCAP CCNF OCRL CARINH ZNF563 TIGAR MUL1 DCPS SNORD12C GBA1 LOC100131089 ZNF286B PEBP1 FDXACB1 ZNF180 PPP2R5A CENPF
LINC01547 SKIL MORN2 ADAMTS20 MAP2K1 NAA16 ZFYVE26 TRMT6 RPS20 MIR3064 SRFBP1 ACLY ATP6AP1 TYK2 ARID3A ZNF823 DDX52 SNORA14B CLPSL2 CDC45 MIR1915 G3BP1 GYPE IGFBP7 CCDC117
DDX1 TATDN3 MPHOSPH10 CTNNBL1 CIB1 SLC7A6 TRIM45 UQCRC2 ENPP3 SLC34A2 DPH2 DEK AP3D1 FAM221B MPG RNF39 TIGD5 KDM3B TK1 COG2 PSMD3 ARFRP1 PIGY KLF1 RANBP2
GNG10 EPHB1 CAMKMT SLC35A3 RANBP6 TRPV3 MCFD2 ZNF438 ZNF19 OPA3 RPAP2 LOC152217 CEP57L1 RIC8B FOXM1 SPTBN5 LSM10 RDM1 LIG4 MIR622 MRPS15 ZNF621 PITRM1 GNPTG TAMM41
SMTNL2 MKI67 ZNF518A EHHADH TMEM50B FAM149B1 LRRC71 MIR134 SAMD10 LOC401588 DCDC2B PEX26 LOC646214 DBP VIRMA ERAP2 SMPD3 RDH13 CCDC9 TMX3 VAV3 SORBS1 BACE2 POP5 GRAMD1C
CCDC24 XRRA1 WSB2 C16orf95 PPP1CB MIR3184 JSRP1 THSD1P1 RPS19 SF3A1 TMEM97 PHOSPHO1 SASS6 GALNT15 RASSF7 MRM1 LOC100499227 TMEM82 SLC27A4 ZNF263 OBSL1 MIR449A SETDB1 AQP8 MIR1205
ZNF527 OR2A2 TM2D3 LOC253039 IFT46 PSEN2 MYO18A REV1 RNF121 UNC13D H4C4 LOC646762 LMCD1 ITPKC EIF4H CTHRC1 KCNF1 CSTF3 CES3 RAP2B VPS50 CHMP4B LOC285501 ATG16L2 MIR500A
ALG12 C2orf68 CLDN6 RPS6KC1 DHRS1 DCPH1 DDX18 PALM3 RFT1 CGB1 TGM2 SNW1 WDR70 SYK ZNF195 PDZD9 WDR77 HSPA9 MIR1322 SPATA42 KIF2C ZFYVE16 CNDP2 DNAJC11 MIR4802
MRPL15 ATG4C SDAD1 GPR21 PDE4A ZCCHC4 RBM12B ALKBH6 LOC100287846 SYNCRIP KIF23 ULK3 PALMD LRFN3 SGK1 MAN1C1 LOC642852 C18ORF21 CD207 APMAP TMX1 PDSS2 ZNF780A AIM2 VTI1A
TRIM67 AGL NCS1 MIR611 UCA1 RAD1 SAT2 RNF146 CEND1 TGIF2LX RGS16 GDF15 MIR4734 MIR4515 TEFM NOP56 LRRC8E RAB39A APC SLC39A4 COA4 RFTN1 CEP19 GAB3 TREH
SNORA62 LOC728819 RETREG2 THAP4 GULP1 DNAJC24 LOC100130581 GNB1 LOC100128675 LRRN4 EFCAB11 MAN1A2 RABGEF1 AARS2 COA6 SNAR-G1 POLB CCDC157 MTARC1 WDPCP BRICD5 STX16 TRMT1L FAAH2 TOR1A
MMP19 PEX2 CHST13 SLC25A20 ABCA6 ZKSCAN4 PPIF PCBP1-AS1 DDX51 TMED8 KNOP1 RAB41 NAA15 SNORD95 BEND4 ATOX1 INHBE REV3L HSD17B12 SOWAHD CHD8 MRPS12 FLVCR1-DT SUPT3H RPPH1
AGBL3 MEOX1 UBN2 CEP95 SNHG1 C3orf52 SNF8 NR0B2 R3HDM4 FAM13A GLB1L3 ZNF146 CTCFL TCEANC MAML1 SRA1 ST7L SLX9 ZNF629 LCP1 TFB2M PIMREG SPIN2B CCDC184 NR6A1
MIR4294 INAVA HCST DDX42 RTTN EDC3 C22orf23 CALR SAGE1 RNASET2 URB1-DT KLHL36 EEF1A2 SESN1 LOC100630923 NOL3 ADAMTS14 FLJ30679 C17orf75 CPEB3 RBSN BDH1 APTX EXOSC8 BLOC1S1-RDH5
STK16 KDF1 HEATR1 MEGF8 LEMD2 HDDC3 LOC648691 SNX14 F2RL3 SSU72 CC2D1B WDR3 NCSTN NUP58 SCN1B PACS2 CASKIN2 MIR548AN CDK13 CSTPP1 ATP1B2 PRKAG1 CYP4V2 CPEB4 ABHD10
MIR1208 KAT7 FASTK BSN CHEK2P2 TXNL4B UCHL3 ECI1 MTMR6 INTS10 ZNF346 TMEM243 ARPC3 EARS2 GPATCH11 MIR22HG KCNAB2 MOGS SH2B2 FTSJ3 MAP3K8 NDEL1 KIF7 SRSF10 SYNPO2L
TAF3 ITGA1 LRRC28 REDIC1 NOM1 SERINC4 MIR223 ATRIP UTP25 SDHC GALNS RAD9A DNMT3B CALB1 CD58 KLHDC1 CFAP36 RCE1 GTF3C3 LOC100499484 SPATA2 ECE2 NDUFS4 PABPC4 C19orf12
GLMP PSMC3IP FAM76A LIMCH1 PLS1 TOR3A COPS6 ADTRP NT5DC3 PGAM1 SRP72 ZNF551 FAAP24 ODAD1 ZNFX1 SERPINB1 MED20 H2AC12 CS PAK1 ANAPC1 XK ZNF282 FMNL3 RDH11
SRCIN1 C10orf88 SPNS1 SIAH2 PLAT CXADR MIDN ACBD6 RCC2 RMND1 APOBR CATSPERQ DUSP23 PGAM5 NEIL3 SCAP MICOS13 EEF1DP3 ANAPC7 SDS DNAJB11 TFIP11 PPP1R36 PBX2 TMEM100
CCDC13 TMTC3 TIMM9 HCG11 LRRC74A AURKAP1 SMAD6 PLA2G5 IFT56 THOC5 LOC100507410 ZNF397 LZTR1 ZDHHC14 HTR3A QPRT CUL9 LOC100506776 USP2 AGFG2 CTTNBP2 EMC10 JADE2 FKTN BRCA1
SRSF1 ZMIZ2 ADAMTS2 UBA2 AGTRAP DDIT4 PAK1IP1 TCEANC2 GPKOW ME2 PINX1 ACIN1 OSCP1 TIMM22 LAX1 SSBP4 ALMS1 SERPINB9 COX4I1 UGDH ITCH NDFIP2 MIR4754 LRRC75A IQCB1
SNX24 IP6K2 KRTAP10-5 ATP5MK SLC25A48 PARP3 TYW3 HNRNPUL2-BSCL2 MRPS24 TRIM6 GPRC5A ENTPD4 HM13 SPOCD1 LOC100288069 ASAH2B SMPDL3B ZNF107 LOC646626 UBASH3A ZKSCAN8 SULT2B1 ALKBH4 RHBDF2 IGSF3
PSRC1 MED25 EPOP ANO8 LOC338758 CDC20 AGRN PHAX DISP2 SBK2 MIR218-2 PAK6 COPZ1 ZKSCAN5 FANCL MTMR10 MIR1281 MIR4523 HYKK CATIP SFT2D2 ABCA7 LOC400604 NEB PPP6C
NT5DC1 TRNAU1AP RPGR CHD6 SLC1A5 RGS5 RHOC SYNGR4 SPDYC TMEM14B PSMC1 TNS2 NCBP2 SLC7A5P2 IL13 MAEL DESI2 PAXBP1 RAB18 PACS1 PPDPF GPN2 LOC100505783 AKAP14 TLCD1
GLIPR2 PIGK ARPC5 CD302 MBD2 CSRNP1 TARS2 CTSH SFSWAP KCNE2 DMAP1 MRPS23 MIR212 NOP53 ZSCAN30 ZNF446 DUSP26 NAPEPLD GANAB RPS6KA5 ATXN7L3B CFAP418 OCEL1 NSL1 PAX1
TMEM258 DCTD KCTD3 HOXB9 DNAJB14 PPP1R14A RUSF1 WDR31 ZNHIT6 POU2F1 LOC100498859 HSF2BP VRK3 HP1BP3 STEEP1 EOLA1 PAQR8 PCNA-AS1 MS4A3 DHX57 KXD1 ZNF844 TRIM6-TRIM34 RAB3C DGCR6
LHPP USP20 GDPD1 TGDS INTS7 NSUN6 STMP1 C11orf91 TM2D1 ATP2A3 CELA2B MOCS2 SPIRE2 PAXX ENTPD7 TPT1 TMED4 OSR1 AP4M1 SLC19A1 PPIC CPPED1 FASTKD3 GMDS ZNF202
RRP9 TXNIP MT1DP KCNK7 PRKRIP1 QPCTL NXPH1 KPTN ZBED11 FURIN PYGL PTGR1 ARRB2 LOC652276 ZNF696 SAR1A PPWD1 TMEM117 ZNF493 IFT38 SLC4A11 OLMALINC PTH2 CDKN2AIP PNO1
PSMG3 KAT8 CCDC174 NUP160 PRKAB2 CCNP RPRD1A LY6E-DT CFAP97D1 TRIP4 H6PD CCDC86 LOC641298 PSD3 LOC100505738 EPB42 FAM3C NOC4L ZNF160 RAB3A XKR9 CSTF1 BORCS7 GINS1 MIR3187
CD99P1 H2AP TRAM1 COX8A TPRN TMEM214 AP5M1 MARCKSL1 TTLL6 CAPNS1 KREMEN2 ERC1 GOPC PRRT3 ARRB1 FRYL DTL RUSC1 INO80C SF3A3 PPP1R42 GNAO1-AS1 SLC25A36 PTBP2 CDC73
ELOVL1 PPL TACO1 SMYD4 CD69 BATF2 RBBP9 C1QL1 C2CD5 LOC100133091 LPGAT1 ZDHHC7 EXOG OXR1 GPN3 SRRM3 MIR4690 NEMF GPR132 MTRR BRF2 NCDN ARL6IP6 ILDR1 STX16-NPEPL1
GFI1B SMG7-AS1 IL17REL CFAP298 ZNF785 RRAS SLC25A4 NUDT9 C22orf46P EMC9 ADI1 IRS2 TRIOBP COBL MIR4732 TMEM154 TNFAIP1 GSTO1 DNAJB5 TEF RBM34 PSMA6 FUBP1 DYNC1LI1 CEP164
FAM110A DAP DARS1 IL34 ZNF3 HIBCH VTN SQLE OLA1 SLC50A1 LRRC14B APLN SSB ADAM8 RSRC2 RSPH14 CCRL2 PHF20 MIR574 CHMP2B CCDC40 C1orf52 FXYD5 FLJ45079 HLA-H
FIMP1 RNF11 FBXO6 INTS5 LOC285456 TOPBP1 ACTL8 LIPT1 MIR1469 ASB8 LOC440356 SPATS1 HELB UBLCP1 RBBP5 NARS2 EEF2K GAN CD274 CWC27 ARHGAP1 GINM1 ZFAS1 DCLK2 HCFC1R1
RPRD1B MICOS10-NBL1 PCDHB3 INAFM1 RNF20 KCTD10 TEPSIN JRK ZNF554 LOC284648 BCL2L13 LOC100507564 SLC66A1LP HUWE1 MOV10 KCTD1 CAVIN3 CA14 PHF23 ZNF510 GTF2F1 CCDC25 UEVLD EXD2 STK36
LOC100289561 RALGAPB TICAM2 CHCHD6 ARHGAP5 RND1 PRDM13 VPS53 SLC35E1 POLR2H SAP30 POLR2B PJA2 HMGXB3 HLCS UCHL5 NPPC ASB13 DYRK1A ZNF239 ARL3 MRPL37 TMEM230 RGS9 MTIF2
HARS2 BIRC2 PHYHD1 RHPN1 C17orf58 MKRN2 NOP9 ID3 CDH15 MYCNOS BEND6 STOML2 H2AX LITAF RPAP3 ATP6V1C1 NCOA3 SLC45A4 MFAP1 DEGS1 CRYBA4 SFXN2 CEP162 ADGRD2 LPCAT1
CCDC191 CYSTM1 CLPS LOC729176 ZSCAN12 SFXN4 LOC100505676 JAM3 SPINK4 DPY19L3 GOLGA4 LYPLAL1 YWHAH-AS1 FOXO4 ADAP1 MAGOH RTL9 PFDN2 GTPBP10 DDX50 TMC4 TICAM1 PDCD2 HEATR5A MIR942
DHDDS PLEKHA4 WASHC2EP TMEM272 TRPM7 YPEL1 CUL4A KCNJ2-AS1 BBLN RPL23AP7 SPTLC2 ACOT7 PCF11 CMSS1 ZNF593 NMU SRSF4 MDH2 IFT52 RFC1 BET1 TFAM PC DEF8 MEAK7
RIC1 LOC100505681 CTDP1 CFAP210 SNHG12 ERP44 NIBAN3 KCTD16 ANP32A PHYH HAUS6 ECD ZNF576 CFAP221 WDR75 ZNF484 LINC00339 JADE1 C11orf52 MAN2C1 DNAJC21 LOC284751 RAD54L USP3 RNPEP
NSUN5 DIS3 MFSD12 NAA38 TRAPPC8 IKZF2 PLAUR APEX2 AMDHD2 RMDN3 NAPA RSL24D1 TSC22D4 CTU2 TMEM165 TARS1 PPP1R12B WASHC2C SPIDR TMEM131L URB1 ZBTB10 MVP EIF3B AP3M2
DDX54 GNL3L STON1 PIGZ BCRP2 REEP2 NEK3 ATP6V1G2 YJU2B TRPV4 KLK15 SPIRE1 PIK3R2 ZBTB44 NUP43 TSPYL6 CGGBP1 LCAT GFPT1 FAXDC2 ZNF786 SIRT5 SESTD1 FLJ40852 SOCS5
CCDC6 CDC14B N4BP2 LENG9 AMZ2P1 BRF1 BBS1 CREG1 SCARNA2 CHRNA9 ZNF830 SCGN B4GALNT1 LOC100134229 RNASE11 PCED1A UPK3B CDK5RAP1 ZNF740 SNORA52 PRKAR2B LOC100506660 PRAME UGGT2 CCDC88B
CCT6A RTF2 MT1G TET2 TLR5 ZC3H4 NME4 GADD45G LURAP1 RBL1 TMEM179B ZNF655 MIRLET7BHG PRKCG SRSF5 COMMD8 NDUFB9 SPINK8 AGBL4 ZDHHC19 LINC00467 CHMP1A TM7SF2 ANAPC16 MIR4730
STPG2 G6PC3 DNAAF11 MPV17L2 SC5D SPG21 INTU MALSU1 AFG1L HSPA1L DLX5 MTREX TIPARP NEFH ANXA2R PTGER1 OTUD4 NLE1 SVEP1 ABCA5 DYNC2I1 DHX8 NDUFAF4 DPY30 ZNF398
OSBPL3 PARL SLAIN2 CDK16 GNB1L MIR4738 NPPB CBFA2T3 RAD51D TRAF4 TIMM10 FBXO31 TMEM52 P2RX1 SULT1A2 DNAI3 SERAC1 TMEM259 CRELD1 TMEM219 PRECSIT TOMM40 C11orf71 GOLPH3L CDK6
LSS ADAM9 CHMP3 WDR55 MIR3678 LOC727710 PARD6B PCDHGB1 TBL1X DDX11 CEP290 YIPF3 YIPF2 KIF3A MCMDC2 FUT3 SLC9D1 PEX5 SPATA7 ZNF451 MRPL38 CKM MRPL52 UBE2O HES4
SNRPA1 CPNE7 MYCN REPIN1 PSMD10 ZNF513 B9D1 ENO1-AS1 FAF1 ARHGEF10 TSC22D2 DUOXA2 PLEKHH3 GOLPH3 MICOS10 VTA1 SLC12A9 RINL FAM120B MORN1 PCBP3 ARMCX5-GPRASP2 DGKA NUDT1 WDR83OS
IQSEC3 PLXNB3 JUN PAXBP1-AS1 TMEM39B SMIM24 ZBTB37 ADCY3 LOC729911 BMS1P4 UBFD1 RPL34 MRPS2 PET100 LYRM9 MDN1 PRDM1 VTRNA1-3 FBXW8 MBD1 SETD2 ZBTB14 LOC100507043 WDR13 TSLIG3A
LINC00426 SOX14 NDUFB4 RSU1 NDUFAF1 OAS2 SUGT1P1 DPY19L1 TATDN1 CWC25 TMEM59 PRUNE1 MZF1 TYMSOS APBB3 HACL1 RND3 JUND ZNF555 SLC39A1 REX1BD BCKDHA WDR48 MSANTD4 SUPT16H
RANBP1 NSMCE3 CENPC MIR2861 ABHD3 CC2D1A METTL2A LOC100505894 KIFAP3 DOCK11 PPP1R15A DNAJA1 PPM1E LDOC1 COMT GAB4 GDAP2 CHLSN GET1 PRELID3A TBP GLI4 C11orf65 S100A4 MDC1
YWHAG SUSD3 KIAA1586 CHRNA5 THAP9 SNHG7 ZNF74 THEM5 RAD23A MKX LOC100499194 POFUT1 PLD1 UBE2D2 RHOBTB2 SLC25A42 DCP1A LANCL3 ATP5MG PAGR1 PLOD1 ORC3 SAP30BP FAM162A USP8
BMPR1A MIR1-1 BIRC3 RRP1B TPTEP1 GTSE1-DT NUDCD1 PRR25 KCNH4 ZCRB1 ALDH1B1 GGH TIGD3 CNTN2 LOC100133461 WDR89 LMOD1 SLC71A2 TRIM59 PGBD4 RRP15 RBM45 DNM1 GABRE LOC100130386
SHCBP1 DOCK8 ESPN ETV2 CPEB2 WDR64 CACTIN SMIM14 UPRT TBCB PGBD1 UHRF1 LINC00265 ITGB1 MRM3 PTMS KLHDC10 PSMD5 YARS1 MRPL39 RPL7A NCKIPSD SNHG5 CMC1 YAP1
SLC16A9 LIG3 MRPS9 DGAT1 DYNC1I1 CAMK2A METTL18 POP1 NCCRP1 CDIP1 TTC41P PTAFR SNORD1B SKA3 SOCS2 SLC25A39 RUNX2 ZCCHC7 HIRIP3 SMC1A SPCS2 EDN1 TMEM198B PWP1 SPTBN1
THYN1 FBXO38 MATR3 MIR490 SLC35D1 TIMM29 SLC6A3 ENGASE QTRT1 ACADSB SPTLC1 NTRK3 RAB14 RABGAP1L ANKRD39 SLC39A3 DDOST SMIM13 SLC2A4 PTGIR TUFM NINJ2 TRMT112 DNAJC2 ADRB2
AQP7 ZNF574 CXCL1 ARIH1 SLC2A12 ZMIZ1 GNB2 PRDM7 BBS10 NEDD4 IL40 MOCS3 UBQLN1 LARS1 CHID1 PLPBP TPD52L2 KIAA1958 MIR1185-2 TOP3B UBXN8 COPS2 NDUFS5 IFI30 SLC6A11
ACSL4 MIR4697 CIMIP5 MRPS16 NRG4 ZDHHC13 FNDC3A ADCYAP1 PSMB1 RPS6 SLC25A23 METTL2B ARL2 DTNB TGM5 SLC67A1 MOB3A PON3 PYGM ACTR6 DNAJC16 TOMM7 KIAA1191 KLK4 TH
MRPL44 MARCHF5 TLR8 MBD5 MRPL47 IL17D ZNF45 CMTM7 YBEY POLR2F ERV3-1 PIWIL4 LOC100288181 KDELR2 ATP1A1-AS1 PDIK1L TUBBP5 CDK19 OGA APOBEC3H CPSF6 LAMTOR4 TMEM267 PCMT1 ITIH4
CHERP CRLF1 ZNF764 TAB3 HCN4 RNASEH1-DT ZC3H3 ITGB3BP NOL4 VPS11 CFAP43 NDUFV3 FRG1 NFATC2IP DLX1 RSAD1 VPS18 KLB PGBD2 MS4A13 PIK3R3 NSDHL DEPDC1B ZNF225 LOC400940
B3GNT3 IFT20 STAG3 EMG1 OR11H6 ELK3 ETFA WDFY1 FAM124B UBE4A CASTOR3P LOC386758 MTF2 NOL8 MIR4309 ERBIN SP5 PSMD7 CDK7 PLEKHG5 RRS1 ZHX1-C8orf76 ALKBH7 SLC9A6 QKI
SEC13 ZSCAN16 PDP2 EXOC5 RPS27L IGF2BP2 HNRNPUL2 WDR35 RBM4 VPS72 SND1 LINC00324 GPR161 MISO1 ADAMTS12 PPIL4 ZNF324 WT1-AS MIB2 TLCD2 ARHGEF39 ATM IDI1 SAPCD2 RABL3
NAF1 SNHG4 LAMB2 SPAG5-AS1 SAYSD1 EEPD1 ZNF548 PRPF18 NT5C2 EXOC2 PSMD6 KCNH1 SLC6A2 SLCO4C1 MXD3 ZSCAN23 POLI SOX18 OTUD1 PEX12 TMEM70 CNNM2 TDRD7 ABL2 MAIP1
ZNF138 EDEM3 BCL6 PRPF8 SH3RF3 SRP54 NUDT4 PSMA5 GLRX5 IFT25 ABT1 CDK11A MRPL24 LOC375190 YIF1B NKAPD1 ELOVL3 LOC100506668 HNRNPC SLIRP-OT1 DNAAF19 PDHX LOC441009 SPEF1 AP1G1
FXYD4 REEP4 HEPH ISG20 ZNF12 CDCA7L FGG RAPGEF3 PNPLA6 ZNF644 R3HDML PAFAH2 IRF9 ART5 SNORA3A CPOX TAF13 RABEPK OTUD3 WDR97 CDC42BPG UCP3 PPP2R1B WTAP FASTKD4
MIR4323 STK39 B3GALT4 KLHDC4 GSR SHTN1 CALCRL MED24 TFDP1 LOC283392 H2AC20 APOBEC3C TBC1D30 PALS2 PSMG3-AS1 EIF5A LOC100288842 NFKBIL1 TMBIM1 TNS1 IDH3G GMFG PLAGL1 FAM204A CIB2
EI24 GPC1 TFPT CCDC180 POLDIP2 ARPC1A BBOF1 SLTM HYMAI KCNK5 IZUMO1 OPHN1 DCTPP1 LATS2 CSPP1 PKD2L2 ZFAND6 EIF4E2 NECAP1 SYT11 HPS1 PARPBP LIAS VAV1 CRYL1
AP1S1 CD55 LOC729156 SLC9A7 C3orf80 ARHGEF40 TESPA1 MRPL48 PHOSPHO2 SLC45A2 DUOX2 PHF21A SGF29 ZNF586 SNORA9 SELENOS ZNF41 NIT1 CPSF4 DHRSX DHX29 NUB1 ABCA2 GANC DCP2
ULK4 ABHD13 HBBP1 ANKRD2 LOC442421 GOT1L1 RAB40C TDG WRNIP1 ZNF846 LOC284023 HNRNPLL CD177 DNAJC5 LRFN2 WFDC21P ATP5PB CHCHD1 SOAT1 VXN S100A10 STYK1 BROX AFF1 CEL
STAT1 YIPF6 NUBPL HDAC7 LHX6 TOP3A LOC100505648 CTDNEP1 COX16 CCDC88A SART1 VEGFD TMEM132E DNAJB3P PREPL SLC35G1 SPART-AS1 APOA1 METAP1D ATP7A GNPDA2 POLRMT SUMO1P1 C1R FBXO22
SOX4 PSMB8 AKAP9 COMMD2 MYLK-AS1 BCKDHB RPN2 TXNRD2 ZNF770 STOML1 RBM23 UBR1 MRE11 MRRF CCDC97 ROCK1P1 HAGHL RPL36A-HNRNPH2 DNAJC27-AS1 CFAP97 HCG25 RNF6 BEND3 CSKMT ERF
HNRNPUL1 BTBD10 PGS1 LOC100292680 ASB3 PLEKHO1 DDHD2 POLE TMEM25 CHN1 SEPTIN12 CDK9 VTRNA1-1 TM9SF1 PLEKHM3 PSMC6 GNG13 RTL8C ZBTB33 CRCP RPA2 KCNJ6 MAPK3 ACADS HSPB1
PLLP DEFB124 DHX30 RPL39L PLXDC2 AP2A2 YTHDC2 NSG2 CAPZA1 LOC100129924 BICRA CSAG1 SMG6 AUNIP LOC729013 DIAPH3 SGIP1 PRR14 NAA40 RING1 VWA5A ODR4 GOLM2 ZNF148 RAB35
TMEM176B FGD2 TBXA2R FAM135A ATXN2 SLC25A40 AVEN EDEM1 GPATCH4 DAPK3 BTF3 ADAM17 LCP2 F5 CUTA CCNYL1 LIMA1 DCAF7 RRP7BP LOC644248 CYMP ANKRD55 ZCWPW1 ZNF665 SBF2
SLC2A4RG SMARCA4 PDRG1 GTF2H5 BLTP2 LOC100288974 MRPL12 CCDC77 AP4B1 SNORD96A ZNF746 OPTN TAB1 CDKL3 POFUT3 SLC25A43 TRIR RPS13 NEAT1 BPIFB4 NHLRC3 INPP5F PSCA SLC11A1 KRT19
CEP89 HMGCL STYXL1 MANEAL EFCAB14 SCG5 SGMS1 AIG1 ALDH1A2 DTWD2 NDUFAF7 SMIM29 DOC2GP SLC22A7 HYCC2 NOL12 STX18 LINGO3 NABP2 ZNF767P RNASEL CBX4 TAF1D PCBD2 CAST
SLC30A6 NXF3 BSND ARMC10 NFE2L2 ZNF425 KHDC4 IMMP2L GTF3C6 ERBB3 BBS4 RPP40 FAM133B EXOSC6 FECH MAT2A BHLHE40 RUNDC1 ECM1 SLC25A16 MYO5A COX6A1 TOP6BL MTDH XPO5
LOC100130557 SPHK1 SNORD74 ACP2 ATP11A NEK2 LRWD1 MRTFB NPR3 MIR181B2 SUPV3L1 RGS14 DNAJC4 ZBED1 CUX1 MYSM1 BCL10 SAMD15 CCNL1 PTDSS2 FLJ36000 MIR3960 GPSM2 ZNF271P MRPS14
SRSF2 AVL9 AURKA CLUL1 HARS1 ARHGAP10 GFUS GUCA1B SLC39A14 DET1 SUSD4 NUBP1 ZNF714 MGME1 LOC338739 GOLIM4 COA1 RER1 NOL7 UBE2A ZNRF2 VPS37D HMOX2 URB2 SUPT20H
NOL9 GOLGB1 CLUH CHPF2 INTS14 CIZ1 DNAJB8 LOC387895 CAPN1 CABP1 CCDC8 NFRKB PDXDC1 PSME4 LOC401109 LOC100507032 ZMAT2 CCT6B SLC39A6 IL13RA1 LACC1 PNPO FZD2 H2BC15 FSD1
ZNF23 CHST14 MICAL3 JPX DDX60 MIR23AHG LOC285547 ARL2-SNX15 EIF4A3 KIF24 HRG LRRC59 USPL1 TSNAXIP1 PNLDC1 MYL7 RACK1 UTP14A MCRS1 EFHC1 PLEKHH2 TMEM43 KIF26B KYAT3 DCUN1D2
DDX20 DNAJA3 LOC100134713 IFT22 CSGALNACT2 HDIP1 TMSB10 SLC25A46 PTP4A2 PPP1R3C SLC25A34 NDUFB3 DNMT3A PVR SOX5 MAP1LC3B2 QRFP IRGQ USP5 PLIN4 PAGE4 EIF2S3 RPS27 HPD FRMD8
VAPA NUP210L GLIPR1L1 SRP19 CFAP74 DROSHA DCK NEUROD4 KRT8 CCL24 BCL2L12 MIX23 RAPGEF6 RPL10 NOTCH2NLA MALT1 LOC283922 RPL13A RBMXL1 WBP11 TPST1 TMCO6 PLA2G4F PEX16 LOC728613
FN3K AVP SMCO4 H4C8 NRARP LOC284385 ALG9 WFDC5 LOC100506474 UBE3C ZNF432 TOMM5 MIR4519 PALS1 PCGF5 OR10P1 EHD3 GABPB1-IT1 SNU13 OLIG3 EXOC8 UBXN11 LPXN LUC7L3 POLR3B
BRME1 LOC439949 PCID2 RSPH4A ABLIM3 ZNF774 PIGO ZNF791 MIR1229 CHD4 ISCA1 CHMP7 NPC1 CBLL1 COX17 FAN1 ACTN1 IFT43 GALE MIR197 LOC285540 CCDC121 KCTD21

Set: HDAC2 K562 hg19
